Organism: Caenorhabditis elegans
Source: Alliance of Genome Resources disease annotations
Evidence codes: IEA electronic annotation

Associated genes (1):
- vps-11 (Vacuolar protein sorting-associated protein 11 homolog): implicated via orthology, IEA based on VPS11 (Hsa)

Disease: dystonia 32
A dystonia characterized by onset of symptoms in adulthood, sustained or intermittent muscle contractions causing abnormal movements or posturing. The disorder is slowly progressive with eventual generalized involvement of the limbs, trunk, neck, and larynx, resulting in dysarthria and dysphagia. Brain imaging may show abnormalities in the basal ganglia that has material basis in homozygous mutation in the VPS11 gene on chromosome 11q23.
Identifier: DOID:0060939
Synonyms: DYT32
Parent terms: is a autosomal recessive disease; is a dystonia
